Organism: Homo sapiens
Source: Enrichr library Rummagene signatures
Set type: gene sets mined from supplementary tables of open-access papers
Resource: https://rummagene.com/

Labelled down (645):
AAK1, ACAA1, ACADVL, ACO2, ACP1, ACSF2, ACTA2, ACTG1, ACTG2, ACTRT1, ADAM17, ADI1, ADIPOR1, ADSS1, AFMID, AGXT2, AHCY, AHSP, AKR7A2, AKR7A3, AKR7L, ALAS2, ALB, ALDH1A1, ALDH1L1,
ALDH4A1, ALDOA, ALDOB, ALPK1, AMBRA1, AMY1A, AMY1B, AMY1C, AMY2A, AMY2B, ANKK1, ANPEP, AOC1, AP2S1, APOE, AQP3, ARHGAP11A, ARHGEF17, ARIH2, ARL6IP4, ASS1, ATP1A1, ATP1A3, ATP1A4, ATP5F1A,
ATP5F1B, AZGP1, B3GALT4, B4GALT3, BABAM1, BBS5, BCAM, BCL2L1, BCR, BDH2, BDKRB1, BDNF, BEX3, BIRC5, BLVRB, BOLA2, BOLA2B, BORCS6, BPTF, BSG, C1QBP, CAMKV, CAPN1, CARD14, CARHSP1,
CARM1, CASTOR1, CCN1, CCNT2, CCR3, CCR7, CCT6A, CD27, CD37, CD7, CD79A, CD79B, CD81, CDC34, CDK5RAP3, CELA3A, CELA3B, CENPV, CFD, CFHR1, CFHR2, CHDH, CHI3L1, CIRBP, CISH,
CKB, CLEC18A, CLEC18B, CLEC18C, CLEC3B, CLIC5, CMA1, CMTM3, CNN1, CNTLN, COMT, COX4I1, COX6B1, CTIF, CTSB, CTSD, CXCR1, CXCR2, CXCR5, CXXC5, CYP1A2, CYP27B1, D2HGDH, DAG1, DCN,
DCXR, DDIT4, DEFA5, DEFB1, DENND6B, DGCR2, DGKH, DHRS2, DHRS4, DHRS4L1, DHRS4L2, DHRS9, DHX9, DLST, DMTN, DNA2, DNAH3, DPEP1, DPM2, DPYSL5, DSCAM, DUSP6, DYNC1H1, DYNLRB1, E2F1,
E2F2, ECHDC2, EEF1D, EEF1G, EEF2, ELK4, ELOF1, ENO1, EPB42, ERRFI1, EXOC3L2, EZR, FAM149B1, FAM151A, FAM174C, FAM204A, FARS2, FAXDC2, FCGR3A, FCGR3B, FCRL2, FCRLA, FGF23, FGFR3, FIS1,
FKBP8, FLCN, FOXC1, FTCD, FTH1, FTSJ3, FXYD2, FZD7, G0S2, G3BP2, GAPDH, GCNT4, GDF1, GGT6, GJB1, GLUL, GLYAT, GMPPB, GMPR, GPA33, GPD1, GPX1, GPX3, GREB1, GRHPR,
GRINA, GSDMA, GSTA1, GSTA2, GSTA3, GSTA5, GSTT1, GTF2A1, GTF2IRD2, GTF2IRD2B, GUCD1, GYPA, GYPB, GYPE, H2BC13, H4C1, H4C11, H4C12, H4C13, H4C14, H4C15, H4C16, H4C2, H4C3, H4C4,
H4C5, H4C6, H4C8, H4C9, HADHA, HAGH, HAO2, HBA1, HBA2, HBB, HBD, HBE1, HBG1, HBG2, HBQ1, HBZ, HCAR2, HCAR3, HCFC1, HCN2, HDAC6, HFE, HIPK2, HLA-DOA, HLA-DRB1,
HLA-DRB3, HLA-DRB4, HLA-DRB5, HMBS, HMGA1, HNF4A, HOXA4, HOXD3, HPCAL1, HPN, HPS1, HSD11B2, HSP90AA1, HSP90AA4P, HSPA1A, HSPB1, HTRA1, IDH2, IFI27, IFI27L1, IFI27L2, IL6R, ILDR1, IMP3, IMP4,
INPP5F, INSYN1, IRF3, IRX1, ISOC2, ITGA7, ITLN1, ITLN2, ITPR2, KAT2A, KCNJ10, KCNJ2, KCNK5, KCTD17, KHK, KIF22, KIF3C, KIR2DL1, KIR2DL2, KIR2DL3, KIR2DL4, KIR2DL5A, KIR2DL5B, KIR2DP1, KIR2DS1,
KIR2DS2, KIR2DS3, KIR2DS4, KIR2DS5, KIR3DL1, KIR3DL2, KIR3DL3, KIR3DP1, KIR3DS1, KLC1, KLC3, KLF1, KLF9, KLHL9, KNG1, KRABD3, KRT1, LAIR1, LAIR2, LGALS3, LGMN, LHPP, LIG1, LRRC36, LRRFIP1,
LSP1, LYL1, LYZ, MACROD1, MAF1, MAGED2, MAGEL2, MAP2K3, MAP3K1, MAP4K4, MAP7D1, MAT2A, MAX, MBTD1, MED25, MEGF10, METRN, MIER2, MIMS2, MIOX, MLEC, MLXIPL, MME, MOSPD3, MPHOSPH9,
MRM1, MRPL12, MRPL34, MRPL4, MSRB1, MSRB2, MST1, MST1L, MST1R, MUC5AC, MUC6, MYH11, MYL4, MYO1C, NCOA3, NDRG1, NDRG2, NDUFA3, NDUFB9, NEDD8, NENF, NHERF4, NINJ2, NME1-NME2, NME2,
NME2P1, NME4, NOL10, NOSIP, NOXO1, NQO2, NR4A1, NSUN5, NSUN5P2, NTAN1, OGDHL, OPA3, OR2W3, OR5K4, ORAI1, ORC6, OSBP2, OSTC, P4HB, PAK4, PCK2, PCOLCE2, PDE4C, PDZD7, PDZK1IP1,
PELP1, PER1, PER3, PFKFB3, PHB1, PHC3, PIK3R2, PILRB, PINK1, PITHD1, PKNOX1, PLEK2, PLG, PMEPA1, PNISR, PNP, PODXL, POLR1G, POLR2J, POLR2J2, POLR2J3, POU5F1, POU5F1B, PPIA, PPID,
PPP1CA, PPP1R10, PPP1R14A, PPP1R7, PPP4R4, PRDX5, PRELID1, PRIM2, PRKG1, PRODH2, PRPF6, PRR11, PRR5, PSAP, PTGDS, PTH1R, PTK6, PTMA, PTP4A3, PTPRCAP, PXN, R3HDM4, RAB11FIP3, RAB24, RAB3IL1,
RACK1, RAD23A, RAP1GAP, RARRES2, RASSF4, RBM38, RBM41, RBM5, RBP1, REG1A, REG1B, RGR, RGS3, RHOT2, ROPN1, ROPN1B, RPL13, RPL14, RPL23, RPL3, RPL31, RPL35A, RPL37A, RPL37AP8, RPL39,
RPL4, RPL7A, RPL9, RPLP0, RPLP0P6, RPLP1, RPRM, RPS15A, RPS18, RPS2, RPS27A, RPS28, RPS3, RPS4X, RPS5, RPS9, RPSA, RPSA2, RRBP1, RRP15, RRS1, RSAD1, RSU1, RTEL1, RTF1,
RUNDC3A, SACK1F, SCRN2, SDHA, SEC63, SELENBP1, SELENOK, SEMA3B, SEMA6B, SENP7, SERF2, SERPINA5, SH2D5, SH3KBP1, SHOC1, SLC12A3, SLC17A7, SLC22A6, SLC22A7, SLC23A3, SLC24A1, SLC25A37, SLC25A5, SLC26A6, SLC30A6,
SLC34A1, SLC35E4, SLC35F6, SLC37A4, SLC39A5, SLC4A1, SLC6A13, SLC6A8, SLC6A9, SLC7A7, SMIM24, SMPD2, SNCA, SNRNP48, SNRNP70, SOX12, SPAG5, SPG7, SPHK2, SPIB, SPINK1, SPON1, SPRYD3, SRRD, SRRM2,
SRSF5, SSBP3, SSR2, ST3GAL2, ST6GALNAC4, STOM, STOML2, STYXL1, SUCLG1, SUMO2, SURF1, SYNJ2, TAGLN, TBC1D10B, TESC, TFAM, TGM2, THBS2, THNSL2, THRA, TLE1, TLE5, TMEM236, TMEM259, TMEM86B,
TMSB4X, TNFRSF10A, TNFRSF10B, TNFRSF10C, TNFRSF10D, TNRC6C, TNS4, TP53BP2, TPCN1, TPGS2, TPI1, TPM2, TPM3, TRAK2, TRAPPC5, TRIM10, TRMO, TSC22D1, TTC38, UBB, UBE2F, UBE2H, UBE2L6, UBE2O, UBL7,
UBOX5, UBR4, UCP3, UGT2B10, UGT2B11, UGT2B15, UGT2B17, UGT2B28, UGT2B4, UGT2B7, ULK3, UPB1, UQCRC1, UQCRH, UQCRHL, URB1, VAC14, VAMP3, VAMP5, VCF1, VHL, VPREB3, VPS13D, VTI1B, WASH2P,
WASH3P, WASH4P, WASH6P, WASHC1, WDR45, WDR89, YJU2, YY1, ZBTB20, ZDHHC11, ZDHHC11B, ZER1, ZKSCAN1, ZNF266, ZNF335, ZNF428, ZNF561, ZNF562, ZNF880, ZZEF1

Set: PMC8767007-Table 2.XLSX-CVD CKD ALL UD-CKD DOWN ALL
Study: PMC8767007
